Organism: Homo sapiens
Source: Harmonizome dataset CTD Gene-Chemical Interactions
Set type: chemical
Association: gene-chemical associations by manual literature curation
Measurement: association by literature curation

Genes (18):
NOS3, NFE2L2, ICAM1, ALB, IL6, KEAP1, GLO1, SOD2, BCL2, GCLC, IL1B, CAT, GSR, HMOX1, CASP3, TNF, NCF1, RELA

Gene set: Gliclazide
Link: http://ctdbase.org/detail.go?type=chem&acc=D005907
